Organism: Homo sapiens
Source: Harmonizome dataset DISEASES Text-mining Gene-Disease Association Evidence Scores
Set type: disease
Association: gene-disease associations from automated text-mining of biomedical literature
Measurement: association by text-mining

Genes (94):
- GNRH1 (gonadotropin releasing hormone 1)
- ACR (acrosin)
- HSPA2 (heat shock protein family A (Hsp70) member 2)
- CCIN (calicin)
- CDC26 (cell division cycle 26)
- SHBG (sex hormone binding globulin)
- SEMG2 (semenogelin 2)
- CIRBP (cold inducible RNA binding protein)
- PRL (prolactin)
- DRG2 (developmentally regulated GTP binding protein 2)
- HSFY2 (heat shock transcription factor Y-linked 2)
- HSFY1 (heat shock transcription factor Y-linked 1)
- ANAPC4 (anaphase promoting complex subunit 4)
- PRM2 (protamine 2)
- VCL (vinculin)
- DNTT (DNA nucleotidylexotransferase)
- MTA1 (metastasis associated 1)
- SOD2 (superoxide dismutase 2)
- ATP5F1D (ATP synthase F1 subunit delta)
- LDHC (lactate dehydrogenase C)
- VARS1 (valyl-tRNA synthetase 1)
- GPX5 (glutathione peroxidase 5)
- GPX4 (glutathione peroxidase 4)
- GPX1 (glutathione peroxidase 1)
- MT1M (metallothionein 1M)
- ACP4 (acid phosphatase 4)
- CDC16 (cell division cycle 16)
- NDUFB9 (NADH:ubiquinone oxidoreductase subunit B9)
- TNP1 (transition protein 1)
- ACP3 (acid phosphatase 3)
- TAC3 (tachykinin precursor 3)
- CATSPER1 (cation channel sperm associated 1)
- AMH (anti-Mullerian hormone)
- HSF2 (heat shock transcription factor 2)
- HIF1A (hypoxia inducible factor 1 subunit alpha)
- CAT (catalase)
- STAR (steroidogenic acute regulatory protein)
- GANC (glucosidase alpha, neutral C)
- CASP3 (caspase 3)
- NOS2 (nitric oxide synthase 2)
- PSMA6 (proteasome 20S subunit alpha 6)
- CASP9 (caspase 9)
- GSTT4 (glutathione S-transferase theta 4)
- GSTT1 (glutathione S-transferase theta 1)
- PHLDA1 (pleckstrin homology like domain family A member 1)
- ADO (2-aminoethanethiol dioxygenase)
- AMHR2 (anti-Mullerian hormone receptor type 2)
- AQP9 (aquaporin 9)
- CCM2 (CCM2 scaffold protein)
- CYTIP (cytohesin 1 interacting protein)
- MT-ATP8 (mitochondrially encoded ATP synthase 8)
- FSHB (follicle stimulating hormone subunit beta)
- TF (transferrin)
- REN (renin)
- PRM1 (protamine 1)
- GSTM1 (glutathione S-transferase mu 1)
- ZNF85 (zinc finger protein 85)
- DAZ1 (deleted in azoospermia 1)
- YES1 (YES proto-oncogene 1, Src family tyrosine kinase)
- LHB (luteinizing hormone subunit beta)
- DAZ2 (deleted in azoospermia 2)
- CAND2 (cullin associated and neddylation dissociated 2 (putative))
- MLN (motilin)
- ACP1 (acid phosphatase 1)
- ALB (albumin)
- SEPTIN2 (septin 2)
- BAX (BCL2 associated X, apoptosis regulator)
- SEMG1 (semenogelin 1)
- CLNK (cytokine dependent hematopoietic cell linker)
- NAA10 (N-alpha-acetyltransferase 10, NatA catalytic subunit)
- PCNA (proliferating cell nuclear antigen)
- NOS3 (nitric oxide synthase 3)
- GSTA3 (glutathione S-transferase alpha 3)
- GSTA2 (glutathione S-transferase alpha 2)
- GSTA4 (glutathione S-transferase alpha 4)
- GSTA1 (glutathione S-transferase alpha 1)
- POMC (proopiomelanocortin)
- HSP90AA1 (heat shock protein 90 alpha family class A member 1)
- HSPA1B (heat shock protein family A (Hsp70) member 1B)
- IL6 (interleukin 6)
- PROK2 (prokineticin 2)
- ANXA5 (annexin A5)
- GP2 (glycoprotein 2)
- PGC (progastricsin)
- INSL3 (insulin like 3)
- ARRB2 (arrestin beta 2)
- SEM1 (SEM1 26S proteasome subunit)
- PEPD (peptidase D)
- LEPR (leptin receptor)
- CASP8 (caspase 8)
- TP53 (tumor protein p53)
- FASLG (Fas ligand)
- MLXIPL (MLX interacting protein like)
- AR (androgen receptor)

Gene set: varicocele
